# ganglion mother cell GMC1-1a

Organism: Drosophila melanogaster
Source: FlyBase phenotype annotations (phenotypic class, or the anatomical structure affected)

First born ganglion mother cell of neuroblast NB1-1.

Genes whose perturbation gives this phenotype (9):
- CycA (Cyclin A): CycA<5> PMID:10534619
- insc (inscuteable): insc<22> PMID:9637687
- mid (midline): mid<GA174> PMID:16499900
- N (Notch): N<int.hs> (heat sensitive) PMID:10534619
- numb (numb): numb<4> (germline clone) PMID:10534619; numb<2> (germline clone) PMID:10534619
- Rca1 (Regulator of cyclin A1): Rca1<33X16> PMID:10534619; Rca1<03300> PMID:10534619
- robo1 (roundabout 1): robo1<4> PMID:11688564
- sim (single-minded): sim<8> PMID:11688564; sim<9> PMID:11688564; sim<2> PMID:11688564; 1 more
- sli (slit): sli<GA20> PMID:11688564; sli<2> PMID:11688564; sli<unspecified> PMID:11688564

Identifier: FBbt:00001434
Parent terms: is a ganglion mother cell; is a ectodermal derivative
